GO term: adenyl ribonucleotide binding
Species: Xenopus tropicalis
Database: Gene Ontology annotations
Description: Binding to an adenyl ribonucleotide, any compound consisting of adenosine esterified with (ortho)phosphate or an oligophosphate at any hydroxyl group on the ribose moiety.
Identifier: GO:0032559
Parent terms: is a adenyl nucleotide binding; is a purine ribonucleotide binding
Child terms with annotated genes: ATP binding (1497); AMP binding (6); cAMP binding (8); ADP binding (3); 2',3'-cyclic GMP-AMP binding (1)
Aspect: molecular function
Further genes annotated only to more specific terms: 1509
Evidence codes: IEA electronic annotation

Genes annotated directly (1):
- atp5f1a (ATP synthase F1 subunit alpha): enables, IEA
